# ventral trunk neural crest cell migration

Organism: Canis lupus familiaris
Source: Gene Ontology annotations
Aspect: biological process
Evidence codes: IEA electronic annotation

The movement of trunk neural crest cells from the neural tube, travelling ventrally through the anterior half of each sclerotome. Trunk neural crest cells that remain in the sclerotome form the dorsal root ganglia containing the sensory neurons. Trunk neural crest cells that continue more ventrally form the sympathetic ganglia, the adrenal medulla, and the nerve clusters surrounding the aorta.

Genes annotated directly (2):
- NRP2 (neuropilin 2): involved in, IEA
- SEMA3F (semaphorin 3F): involved in, IEA

Identifier: GO:0036486
Synonyms: trunk NCC migration through anterior sclerotome; trunk NCC migration within somite; ventral trunk NCC migration
Parent terms: is a trunk neural crest cell migration
